SUMO1 (small ubiquitin like modifier 1)
Homo sapiens, ChIP-Atlas target genes

Method: ChIP-seq peaks within 1 kb of the transcription start site, averaged over public experiments; at most 1,000 genes are listed

Genes ranked by mean peak score (1000):
PAXBP1 DHX8 CRYBB2 NPAS4 POR SH3GL1 NCBP3 KDM3B MTRNR2L2 TOP3B DHX34 LRRC59 SRRM3 MTRNR2L8 ZCCHC4 RPS7 POLR2J3 QRICH1 ACBD4 SUPT7L SLC4A1AP PSMB7 FOS WDR24 STX16
PSMD6 BAIAP2L2 SLC35E2B ABCA3 SEC22B ATG101 PRRG2 NOSIP ITPRIP BZW2 ANKMY2 ZNF300 RTTN SMG8 COXFA4L3 ALKBH3 PSIP1 NME1-NME2 NME1 MED4 FRA10AC1 RBBP5 ANKRD46 EED ILF2
PEX3 ADAT2 RPS14 ADPRS CDCA7L CDIPT LRRC37A3 DRG2 DPP9 KCNJ15 FUS TRIP4 LRPPRC NDUFS7 RRP1 NOL8 CENPP ZMYM3 TIGD5 EEF1D DUS1L UFSP2 SF3A3 KCNIP4 TACO1
SLC35E2A CACTIN DOHH C21orf91 NOCT MIA2 PEMT PTDSS1 MTERF3 TCP11L2 ARHGEF1 SNRPD1 AARS2 KAT5 H4C12 DDX46 GTF2H4 R3HCC1 FAM53C CDC25C RPL5 FLCN RPL26 MED23 RGPD2
RGPD1 PRPF18 PFDN4 INAVA CCDC144A PMVK SSNA1 ANAPC2 SNX32 BRF2 CWC25 RWDD1 H4C8 TBC1D19 DPP8 PAFAH2 WDR70 GTF3C3 MTBP MRPL13 SUGCT POLR3F MPLKIP DZANK1 COPS7B
RPP14 HTD2 EIF3G PIH1D2 NKAPD1 ZNF219 RPLP0 SPHK2 RPL18 SLC39A3 TMEM170A ANKRD13A ZNF554 ZNF408 ARHGAP1 CFAP77 ALDH4A1 PHRF1 COMTD1 TSFM NSFL1C EHD2 EIF3B UROS FAM227A
CBY1 BCCIP TARDBP TOMM22 DNAJC11 SLC33A1 OXR1 PARL NUF2 USPL1 HMGB1 KNL1 NCOA7 STX18 ZNF212 CDK16 PDIA6 CENPN TAS1R1 NOL9 EIF3F HDAC2 AAAS DCTN1 RBM17
NUTM1 NOP10 POLR2C UQCRC2 GNB2 DMAP1 YTHDF2 NDUFS3 KBTBD4 TUT1 HSPA6 COPS4 FAM220A NDUFB1 CPSF2 DNAJC2 GPRC5B ARHGAP22 TATDN3 NSL1 ASB6 PAXIP1 SUPV3L1 TSLIG3B SEC61B
BBS1 ALG2 UFD1 CDC45 RITA1 PIK3R3 DDX54 SCAF11 DDX47 PARK7 PPIP5K1 NECAP2 FBXO33 SIRT4 SEC16B ALG5 MTERF1 STK17A LTA4H FAM133B PTK6 NUP107 USP30 HNRNPH1 PSMD1
MAPK1IP1L SS18 STOML1 AAR2 NR6A1 TNRC6A PNO1 CDON RINT1 C17orf75 CSNK2A1 CIMIP5 ZBTB45 ELMOD1 MRPL38 EIF1AD BANF1 SEMA3B TMEM260 WDR38 UTP3 FRAT2 NKIRAS2 DCP1A SNX16
CCDC124 ATP5MC2 SLC35B1 ATP8A1 RHOT2 TBL3 INTS12 GSTCD ASAH1 RTEL1 TAF15 CFAP276 CATSPERG SAR1B NSA2 GFM2 WDR36 STK35 ANKRD36 MRPS11 MRPL46 MAPKAPK5 POLG TOX4 RAB2B
COMMD2 TOR1AIP1 SREK1IP1 KRTAP9-6 CWC27 RNASEK NDUFB3 HYCC2 ITGB3BP EFCAB7 TDRD7 SLITRK3 PPP1R13L POLR1G FRAT1 PCOTH MIPEP UBE3D TSN GSTA4 RGS9 SELENOW KIFC1 HSPA9 H4C11
AP4E1 YY1AP1 NFAM1 NDUFAB1 DAP3 CENPS-CORT CENPS LSG1 GALK2 COPS2 GOSR1 RGPD8 RGPD5 PROSER1 NHLRC3 TFEB COX16 GOSR2 SLC2A4 KCNAB2 NDUFB7 TRIM59 CSTPP1 RHBDD3 EXD1
EWSR1 CHP1 TRAPPC5 SUDS3 PIGL TYR EFTUD2 DNAAF19 HROB RNF216 CNOT6 BCL6 PRKCI RPS3A GOLGA3 CD164 UTP18 MBTD1 PLA2G7 YJU2 SNRPE ATG16L1 RPL38 TRIM46 POLR2J
KRTCAP2 WDR74 DENR DCAF10 TRAM1 RGPD6 COL6A1 DUSP11 ALKBH2 GFM1 DUT AGFG1 STYK1 SEPTIN5 DUSP13B RPL19 MAT2A IQCH CSPP1 ATG16L2 AAGAB ATP5MJ DSTYK REPS1 CCDC107
SMARCC2 LPIN3 FBXO34 USP15 MRPL39 BECN1 SMARCD1 TMEM101 CCR7 ROBO1 HYAL2 UBE2I STAM2 HEMK1 NLE1 RUFY4 PRICKLE4 FRS3 LOC101928764 CMSS1 SPOCD1 AHCYL1 TADA3 ARPC4-TTLL3 ARPC4
PPM1L PPARD C1QBP POC1B-GALNT4 FMNL3 RBM45 CENPE TMEM242 VPS52 RPS18 ALG10B ITGB5 TOR2A LRRC71 VPS72 WRAP53 TP53 PINK1 CATSPERZ RIN1 KCNH1 RPL26L1 ABR ARRDC2 GINS4
DPEP2 SEC13 NOL7 RNASE4 IPO4 ANG METTL26 ZRANB2 MGRN1 UQCRH LRRC41 HINT3 B4GALT7 PPP5D1P INO80B CALM3 ARHGAP39 MRPL16 MED20 BYSL PMPCB DGAT2 WDR18 RAB11A MYL12A
FEM1A NBN HMGN4 CYB561D1 CFAP418 FUCA1 SYVN1 TCERG1 TMEM222 MBTPS2 NUP85 BRAT1 EXOSC5 BCKDHA UCHL3 COMMD6 SMG7 MYL12B PPP1R3B MYO9B HAUS8 H4C3 ANKRD36B WASF2 CASP8
API5 PSMD3 NHLRC1 VPS18 GNAI2 KRR1 CDYL TAF1C CSTF2T GOT2 TSPAN4 POLR2L NDUFC2-KCTD14 NDUFC2 ZDHHC6 VTI1A OXTR ABHD14B ABHD14A-ACY1 ABHD14A TTC5 PCBP2 BMS1 CNNM2 PDAP1
DHX40 CFAP221 BUD31 TRIAP1 NHEJ1 HIF1AN GPR108 GORASP2 SSBP1 EPHB3 UTP11 STX6 PPP1R37 DAGLA PDS5B KPTN ABLIM3 AP3S2 BCL2L1 ZNF594 PGBD2 RPEL1 GET3 CDK5RAP3 NOC4L
LYRM4 FARS2 DDX51 XTBD1 SMC3 COMMD1 CCT4 PCDH1 AP2S1 RFXANK BORCS8 AURKAIP1 SYCE3 ZDHHC5 VDAC2 SPATA20 SIK2 NR4A1 DOP1A TSSC4 SRI SLC30A5 MTRES1 DCT UPK2
SPECC1 SNX18 PLEKHM3 TTC39A ZNF165 B9D1 RBM28 CRBN ZDHHC2 ULK4 RPS4X UBE2B RPN2 MROH8 CDKL3 AHCY ANKRD36C CPNE5 CDC73 BCL9 NDUFAF1 RPS15 MRPS33 BCAR3 TRPC4AP
TPBG SPRYD7 RPS20 LRRC37B DNM2 UIMC1 OMA1 MRPL2 KLC4 DIP2B DAB1 PKNOX1 MCAT CCDC59 PHYH NRTN EIF2S1 ATP6V1D IFTAP GATAD1 SMIM8 CPLX2 ZBTB34 CD300LG KLHL20
DISP3 CSNK1D STEAP1B ATF7-NPFF ATF7 ARL8B CLPB BNIP1 CDC16 REXO4 DGKZ COIL ZFAND3 SLC12A9 UBFD1 EARS2 ZNF205 FCHO1 CIZ1 ZNF335 ZCCHC7 TRAF6 RAG1 POLR3E AIP
RPL29 NOB1 CHMP3 PRMT5 PLK2 PABPC4 MED16 GTF2H2C_2 C1S MPHOSPH10 MCEE C19orf48P MNT IFT56 FAM3C MYO7A NFKBIL1 IQSEC3 GTF3C5 ATP6V1G2 ADPGK TRMT61B FLT3LG TRUB2 COQ4
SCAI MRPS23 GTF2H2C EEF1AKMT4-ECE2 EEF1AKMT4 ALG3 DNAJC14 CCAR2 PIGC MTMR14 PDE8A B4GAT1 CPED1 MLST8 ALG10 RBM42 TRDMT1 PDZD9 STAM IFT38 PDE2A FAAP20 RPL10A PRMT1 PTPRU
TJP2 HEY1 TMEM69 RRP9 PARP3 KDM1A NFE2L2 TSLIG3C PPP2CB DACT3 BASP1 SPATA17 LSM11 GPATCH2 ZNF3 ZNF576 IRGQ FKBP3 NUP54 BPTF IFT52 CDIP1 STXBP3 SCRN2 PRND
RILP SNAP29 PI4KA CCDC83 SCAP SLC24A1 PRPSAP1 INTS14 MKRN2 MDGA1 EIF3C VTA1 NMBR DDX18 TRAPPC3 COX19 UPF2 C16orf95 MAP4K5 ATL1 COPS8 ZNF398 FXN TMCC2 NUP153
MRPL44 UNC5B RAPGEF2 ICE1 GRM4 KCTD14 RBSN WDR83OS WDR83 PSMG2 POLR2J2 KATNBL1 ELN CEP76 RAC3 PPP6R2 MND1 POU2F2 GH1 MAF1 DNM1 ALOXE3 SNX19 PDK2 RAPGEF1
SCAND1 TNPO3 CAB39 SLX9 TAF3 NCKAP1 GLIPR1L1 UBE3B NES KRAS UCHL1 IL12A FAM110A WDR11 TBCK AIMP1 SUFU PSMF1 GPAM TRMT44 ACOX3 ZFPL1 TMEM259 CDCA5 NDUFA10
TMEM106C MITD1 AFF1 TCAF2 RNF150 LUC7L2 FMC1-LUC7L2 FMC1 RPL35A DRC9 MRPL21 IGHMBP2 CNEP1R1 INTS5 U2SURP BZW1 ADORA2A SLC35A3 DNAAF3 MRPL48 COPS5 HAS2 CLDN1 BRPF1 SYN1
ZNF268 TMPRSS7 FAF2 SOX5 KANSL3 ANAPC5 LAMP1 SPDYE14 SPDYE10 SLX4IP VPS37D SOCS3 DHX16 AP3M2 NIP7 COG8 ZNF629 SASH1 PKIA LINGO1 GTF2H2 TMEM41A MTCH1 EIF2D CIAO3
PRDX2 VPS36 SRXN1 APP SLC39A13 LANCL2 CBL NDUFAF4 KLHL32 BOLA3 RNF166 PRDM10 NDUFAF3 H4C4 DALRD3 CTU2 TFPT PSMD9 PRPF31 PDE4A NUS1 HPD PTCD3 POLR1A ESCO1
CUL2 TAP2 TCTN3 KCNIP2 H2AJ BUB1B-PAK6 ACSS2 NR1H3 ACP2 ABT1 IGFBP3 GCLM UBE4A FILIP1L AKIRIN1 DUS2 DDX28 TNFAIP3 RBM48 PEX1 AKAP12 SYT7 SLC33A2 CELSR3 CDK5RAP1
SACK1D SMIM5 CEP70 RAB28 UBB NUDT15 ERLIN2 DIAPH1 FBXO31 ARL4A H4C5 GEMIN7 SNAP47 JMJD4 FDXACB1 CFAP68 ZFR FANCD2 C8orf33 ABCA2 MTMR6 YIPF2 TIMM29 PLEKHG4 RAD51D
RAD54L2 FAM156A SELENOH TSEN54 SACM1L MGAT5B CASKIN2 POLR1F MAPT MAPKAPK3 LMBRD1 PRPF40A DCP1B CLTB ARL6IP6 RNF103-CHMP3 RMND5A MRPL3 RPL32 KCNT1 ESR2 DYNC1LI2 SAMD4B RASD1 ASH1L
TIA1 PITPNM1 SYS1 H4C15 H4C14 GRIK4 ASNSD1 ASDURF MRPS2 MAPK14 PIERCE1 EXOSC6 SENP1 RPS6KB2 RABGGTA PFKM PSMD11 OR1F1 MRPS31 RPL21 PCID2 MAGOHB INO80C CUL4A XKR7
STEAP1 SDCBP2 SPG11 AMBRA1 RUVBL1 METTL5 EEFSEC BICD2 TPBGL DNAJC22 COG2 REXO1 CFDP1 SLBP SGPL1 COXFA4 KMT2A CASC3 RAF1 KMT5B CNIH1 TIMM22 FITM2 EFHD1 HDDC3
SLC36A1 CA11 PPEF1 TAF9 SOD2 RAD17 NVL DTWD2 AQR AK6 PPIP5K2 GIN1 CCBE1 SF3B6 FAM228B CPSF1 CELF1 VPS4A TLCD3B SNAP25 ZNF770 DDX1 GSE1 RAD52 NOL12
